# AP-1 adaptor complex

Organism: Gallus gallus
Source: Gene Ontology annotations
Aspect: cellular component
Evidence codes: IBA biological aspect of ancestor; IEA electronic annotation

A heterotetrameric AP-type membrane coat adaptor complex that consists of beta1, gamma, mu1 and sigma1 subunits and links clathrin to the membrane surface of a vesicle; vesicles with AP-1-containing coats are normally found primarily in the trans-Golgi network. In at least humans, the AP-1 complex can be heterogeneric due to the existence of multiple subunit isoforms encoded by different genes (gamma1 and gamma2, mu1A and mu1B, and sigma1A, sigma1B and sigma1C).

Genes annotated directly (5):
- AP1S3 (adaptor related protein complex 1 sigma 3 subunit): part of, IEA
- LOC107050649 (AP-1 complex subunit sigma-1A-like): part of, IEA
- AP1G1 (adaptor related protein complex 1 gamma 1 subunit): part of, IEA; IBA
- AP1S2 (adaptor related protein complex 1 sigma 2 subunit): part of, IEA
- AFTPH (aftiphilin): part of, IBA; IEA

Genes annotated directly: part of, IBA (5):
- AP1B1 (adaptor related protein complex 1 beta 1 subunit)
- AP1M1 (adaptor related protein complex 1 mu 1 subunit)
- AP2B1 (adaptor related protein complex 2 beta 1 subunit)
- CLBA1 (clathrin binding box of aftiphilin containing 1)
- SLC18A3 (solute carrier family 18 member A3)

Identifier: GO:0030121
Synonyms: HA1; HA1 clathrin adaptor
Parent terms: is a clathrin adaptor complex; part of clathrin coat of trans-Golgi network vesicle
